# ZNF524 (zinc finger protein 524)

Organism: Homo sapiens
Source: ChEA3 tissue library, retina
Content: genes co-expressed with the factor in samples of this tissue

Co-expressed genes (300):
NR1H2, ZBTB45, RFX1, YIPF2, JOSD2, ZNF628, MAP2K2, TIMM13, TBC1D22A, UBXN6, BCKDK, MED16, ZNF579, COMT, AP2A1, SCYL1, CCDC106, POLR2E, RFXANK, MAP1S, CPTP, FAM174C, FBXW5, SHARPIN, COPE,
FKBP8, ZNF358, MIEN1, LYPLA2, RNH1, SPHK2, RAB5C, GET3, RABAC1, BTBD2, GAMT, TMUB1, SNAPC2, TMEM115, THAP7, CDK2AP2, RAB1B, LAMTOR1, SH3GL1, PTPA, PCYT2, LENG1, AKT1S1, MVB12A, SCAND1,
CMC4, LMAN2, PRDX5, SHISA4, LMF2, RBM42, CASKIN2, MRPL28, NDUFA11, SNX17, WDR24, PGLS, MPV17L2, GPAA1, LRFN3, TADA3, HSPBP1, ATG2A, TM9SF1, PIGQ, SLC25A6, TRAF7, SF3A2, CASTOR1, GIPC1,
EPHX1, CLPTM1, AP2S1, MICOS13, ALDOA, ISOC2, TSPO, SLC35E4, PIK3R2, FBXW9, TMEM184B, ZNF205, BCAP31, SCAMP4, AGPAT2, FBXL9P, MIF, SCAF1, DDA1, PPDPF, NCOR2, SELENOO, KEAP1, DGCR6L, INF2,
MED15, PGAP6, RAD23A, NDUFAF3, CORO1B, PRKCSH, SLC25A1, TMEM219, CCDC124, RITA1, EIF3G, ZFPL1, NINJ1, BABAM1, UBTD1, RHBDD3, KIAA2013, SMPD1, XYLT2, GTF2F1, FARSA, NUDT22, CDPF1, RNF26, MBD3,
ATP5F1D, NUCB1, RNASEK, GFUS, JMJD8, CUTA, TSR3, VEGFB, SIRT6, C19orf53, HSF1, AC018755.16, MLST8, GALK1, MRPL34, GEMIN7, FURIN, UROS, SGTA, EMD, UNC93B1, R3HDM4, SCAMP3, GGN, PHPT1,
SLC35B2, MLLT1, XAB2, SLC10A3, PFKL, FDX2, RPL28, AC112497.1, SLC35A4, CCDC61, CD81, HLA-C, RNPEPL1, C19orf47, ARL2, UNC45A, SDF4, ALG12, CYB5R3, COASY, HOMER3, SURF4, HEXIM2, SLC33A2, SLC25A39,
BORCS8-MEF2B, ETV2, TMEM161A, ELOB, TMEM187, PPARD, SLC67A1, GPR137, TMEM141, GPS1, MAP3K11, PTPN23, RPLP1, SLC39A3, PPP6R1, BCAR1, FGFRL1, ADRM1, TFPT, CTDSP1, RPL36, B9D2, PNPLA6, CTSD, MAP2K7,
BAD, SSNA1, TMEM129, CA5BP1, FIBP, SLC25A11, ESS2, ABHD17A, CC2D1A, DNAJB12, NDUFS8, CRAT, NPRL3, CIC, MRPL41, TST, AURKAIP1, TMEM102, SLC38A12, MRPL12, NAT14, BSG, STX5, HPS1, TMEM143,
TBC1D10B, FAM234A, YIF1A, DOLK, AKR7A2, YIF1B, DEXI, ABCD1, MRPS2, TGFB1, NCLN, SLC61A1, TCF25, CNP, MRPL38, XKR8, ICAM3, TMED1, CAPN1, ZC3H3, CUEDC2, ZNF865, SCAMP2, POLRMT, RPS28,
SPATA20, SLC39A13, CREB3, B3GAT3, PEPD, GIT1, CTB-50L17.10, AIP, ARAF, RELA, NDUFA13, TSEN34, TTC38, ZNF837, DEAF1, TSC22D4, ZNF580, FLYWCH1, ORAI3, SYDE1, EMC6, ROMO1, SF3B5, TRMT2A, POLR3H,
GCAT, MCRIP2, DNAJC30, EPHX4, SERF2, GSTT2B, TMEM250, MXD4, NACC2, ZDHHC1, DDX49, PKN1, LAGE3, ASMTL, MPG, C19orf25, ABCB8, TUBGCP2, DNASE1L1, GPX1, NDUFB7, PRR22, BBLN, GLIS2, CCDC22
